Organism: Homo sapiens
Source: Harmonizome dataset Pathway Commons Protein-Protein Interactions
Set type: interacting protein
Association: protein-protein associations from low-throughput or high-throughput protein-protein interaction data
Measurement: association by data aggregation

Genes (758):
ABCF1, ABCF3, ACIN1, ACTB, ACTL6A, ACTR1A, ACTR2, ACTR5, ACTR8, ADNP, ADRM1, AFG2A, AFG2B, AHNAK, ANAPC1, ANLN, ANXA7, AP1B1, AP3B1, APBB1IP, API5, APP, AQR, ARAP1, ARCN1,
ARF4, ARF5, ARFGEF2, ARHGAP35, ARHGEF1, ARHGEF2, ARHGEF7, ARID1A, ARNT2, ARRB1, ATF2, ATF6, ATF7, ATM, ATR, ATRX, ATXN2L, AURKA, AURKB, BABAM1, BAP1, BAZ1A, BCAS2, BCL11A, BCL6,
BCL7C, BCLAF1, BLM, BMI1, BRCA1, BRD8, BRIX1, BTAF1, BUB1, BUB1B, BUB3, BZW1, BZW2, C1orf116, CACNA1A, CAD, CAND1, CAPG, CAPZA1, CBX4, CCNB1, CCNT1, CCT2, CCT3, CCT4,
CCT5, CCT6A, CCT7, CCT8, CDC16, CDC23, CDC27, CDC5L, CDC73, CDK1, CDK11A, CDK12, CDK3, CDK9, CDKN2A, CDKN2AIP, CHD1L, CHD3, CHD4, CHD7, CHD8, CHEK1, CHERP, CKAP5, CLP1,
CNOT1, COPA, COPB1, COPB2, COPG1, COPG2, COPS3, COPS5, COPS6, CPNE3, CPSF1, CPSF2, CPSF3, CPSF4, CPSF7, CREB1, CREBBP, CRKL, CSE1L, CSK, CSMD1, CSNK1D, CSNK2A1, CSTF3, CTCF,
CTNNA1, CTTN, CUL1, DCAF7, DCTN1, DCTN2, DDX1, DDX17, DDX19A, DDX19B, DDX21, DDX23, DDX39A, DDX39B, DDX3X, DDX41, DDX42, DDX46, DDX5, DDX6, DEPDC7, DGKA, DHX15, DHX8, DHX9,
DIAPH1, DIAPH3, DIDO1, DMAP1, DNAH9, DNAJA1, DNAJA2, DNAJB4, DNAJC13, DNM1L, DNM2, DOCK1, DOCK2, DOCK9, DPF2, DRG1, DROSHA, DSP, DYNC1H1, DYNC1LI2, DYRK1A, E2F2, E2F3, EBF1, EBNA1BP2,
EED, EEF1A1, EEFSEC, EFTUD2, EHD1, EHD4, EHMT1, EIF2AK3, EIF2S1, EIF2S2, EIF2S3, EIF3E, EIF3G, EIF3H, EIF3I, EIF3L, EIF4A1, EIF4A3, EIF4ENIF1, EIF4G2, EIF5B, ELAVL1, ELF1, ENAH, EP300,
EPB41L5, EPHB6, EPPK1, EPS8L2, ERBIN, ERCC5, ETF1, ETV6, EXOC1, EXOC2, EXOC3, EXOC4, EXOC5, EXOC7, EXOSC10, EXOSC6, EZH2, FANCI, FASN, FEN1, FERMT1, FHOD1, FIP1L1, FKBP1A, FKBP3,
FOS, FOSB, FOSL2, FUBP1, FUS, FYTTD1, G3BP2, GABPA, GABPB1, GATAD2A, GATAD2B, GCN1, GEMIN4, GNA14, GRN, GSDME, GSPT1, GTF2B, GTF2I, GTF3C1, GTF3C2, GTF3C3, GTF3C4, GTPBP4, GULP1,
H4C6, HBS1L, HCFC1, HDAC1, HDAC2, HDAC3, HDAC4, HDAC5, HDAC9, HDLBP, HELLS, HELZ2, HIP1R, HIRA, HLTF, HNF1A, HNRNPA0, HNRNPA1, HNRNPA2B1, HNRNPA3, HNRNPAB, HNRNPC, HNRNPD, HNRNPF, HNRNPH1,
HNRNPK, HNRNPM, HNRNPR, HNRNPU, HOXA11, HSF4, HSP90AA1, HSP90AB1, HSP90B1, HSPA12A, HSPA1B, HSPA4, HSPA5, HSPA8, HSPB1, HSPD1, HTATSF1, IDI2, IK, ILF2, ILF3, ILK, INO80, INO80B, INO80C,
INO80D, INO80E, INTS1, INTS12, INTS13, INTS3, IPO5, IPO9, IQGAP1, IRS1, ITGB4, JUN, JUNB, JUND, KAT2B, KDM1A, KDM2A, KHDRBS1, KIF11, KIF13B, KIF21A, KIF27, KIF2C, KIF4A, KIFBP,
KLF5, KMT2B, KMT2D, KPNA1, KPNA2, KPNB1, KTI12, LAMC2, LDLRAP1, LEMD3, LIMS1, LMNA, LMNB1, LMNB2, LPAR2, LPAR4, LRCH1, LRRC40, LRRC47, LRWD1, LSM1, LUC7L2, MAD1L1, MAGED2, MAP2K2,
MAP2K3, MAP2K7, MAPK1, MAPK8IP3, MATR3, MAX, MBD3, MCRS1, MDM2, MDN1, MECOM, MECP2, MED23, MED4, METTL13, MFN2, MLH1, MLKL, MORF4L1, MORF4L2, MRE11, MSH2, MSH6, MTA2, MTCH1,
MTMR6, MVP, MYBBP1A, MYC, MYH9, MYO15B, NACC1, NBN, NCAPD2, NCAPG, NCAPH, NCOR1, NCOR2, NDC80, NEDD4, NEDD4L, NELFB, NELFCD, NFE2L2, NFIC, NFKB1, NFRKB, NHERF2, NIBAN2, NIPBL,
NKRF, NOLC1, NONO, NOTCH1, NPM1, NR1H2, NR2C2, NR2F2, NR2F6, NSF, NSUN5, NUCLEOLIN, NUDC, NUF2, NUP153, NUP155, NUP37, OLA1, OPA1, ORC2, ORC3, OSBPL1A, OXSR1, PABPC1, PABPN1,
PAK1, PAK4, PANX3, PARP1, PARP12, PARP4, PARVA, PARVB, PAXIP1, PBRM1, PCBP2, PCDH9, PCF11, PCGF2, PCID2, PDCD6IP, PDLIM7, PELP1, PFKM, PFKP, PHC1, PHGDH, PICALM, PIK3R4, PJA1,
PKN2, PKP3, PLEC, PLK1, PLPP3, PLRG1, PNN, POGZ, POLD1, POLE, POLR1C, POLR2A, POLR2E, POU2F3, PPARGC1A, PPIA, PPP1CA, PPP2R1A, PPP2R1B, PRKAG1, PRKDC, PRMT1, PRPF19, PRPF40A, PRPF6,
PRPF8, PSMA1, PSMA2, PSMA3, PSMA4, PSMA5, PSMA6, PSMA7, PSMB1, PSMB2, PSMB4, PSMB5, PSMB6, PSMC1, PSMC2, PSMC3, PSMC4, PSMC5, PSMC6, PSMD1, PSMD11, PSMD12, PSMD13, PSMD14, PSMD2,
PSMD3, PSMD4, PSMD6, PSMD7, PSMD8, PSMD9, PSPC1, PTBP1, PTPN6, PUF60, PUM2, PURA, PWP1, RAB11FIP5, RACGAP1, RAD18, RAD21, RAD50, RAE1, RAF1, RALY, RANBP2, RANGAP1, RB1, RBBP5,
RBBP7, RBM10, RBM14, RBM15, RBM17, RBM39, RBM4, RBM45, RBMX, RCOR1, RELB, RFC2, RFC3, RFC4, RFC5, RIF1, RIN1, RING1, RIOK1, RNF2, ROCK2, RPL12, RPL13, RPL19, RPL22,
RPL23A, RPL3, RPL31, RPL36, RPL4, RPL7A, RPL8, RPLP0, RPS14, RPS18, RPS19, RPS25, RPS3, RPS6KA4, RPS6KB2, RSL1D1, RTCB, RUVBL1, RUVBL2, RYBP, SACK1G, SAE1, SAP30, SART1, SCYL2,
SEC23B, SEC31B, SEH1L, SEM1, SENP7, SEPTIN7, SEPTIN9, SETX, SF3A1, SF3A3, SF3B1, SF3B2, SF3B3, SF3B4, SFPQ, SHOC2, SHROOM3, SIK3, SIN3A, SKI, SKIL, SKP2, SLC25A12, SLC25A3, SLC25A5,
SLC25A6, SLC39A7, SMAD1, SMAD2, SMAD3, SMAD4, SMARCA2, SMARCA5, SMARCAD1, SMARCB1, SMARCC1, SMARCC2, SMARCD1, SMARCE1, SMC1A, SMC2, SMC3, SMC4, SMCHD1, SMN2, SMO, SMURF2, SND1, SNRNP200, SNRNP40,
SNRNP70, SNRPB2, SNRPD3, SNU13, SNUPN, SNW1, SP1, SP3, SPEN, SPRY1, SPTAN1, SPTBN1, SPTLC2, SQOR, SQSTM1, SREBF1, SRP19, SRP54, SRP68, SRP72, SRRM1, SRRM2, SRSF1, SRSF11, SRSF2,
SRSF3, SRSF5, SRSF6, SRSF7, STAG1, SUGT1, SUMO1, SUMO2, SUMO3, SUPV3L1, SUZ12, SYMPK, SYNCRIP, TAF12, TAF7, TAF9, TAOK1, TARDBP, TBL1XR1, TCF3, TCP1, TERF1, TERF2, TESK1, TFAP2A,
TFCP2, TFPT, THOC1, THOC2, THRAP3, TIAL1, TLN1, TMPO, TNFRSF8, TOP2A, TOX4, TP53, TRAF3IP3, TRAP1, TRIB3, TRIM28, TRIP12, TRIP13, TRUB1, TSG101, TTK, TUBA3E, TUBA4A, TUBB, TUBB1,
TUBB3, TUBB4B, TUBG1, TUBGCP2, TUBGCP3, TUFM, TWF1, U2AF1, U2AF2, U2SURP, UBA5, UBC, UBE2M, UBE2N, UBE2Q1, UBL4A, UCHL5, UHRF2, UNC45A, UPF1, UPF2, USP39, USP48, USP7, UTP6,
VASP, VAV2, VIM, VPS33B, VRK1, WAPL, WDHD1, WDR18, WDR33, WDR35, WDR5, WIZ, WNK4, WNT16, WRNIP1, WWP2, XPO6, XRCC5, XRCC6, XRN2, YAF2, YBX3, YTHDC2, YTHDF2, ZFYVE9,
ZMYND8, ZNF232, ZNF24, ZNF326, ZNF443, ZNF638, ZNF830, ZRANB2

Gene list: YY1
YY1 transcription factor. YY1 is a ubiquitously distributed transcription factor belonging to the GLI-Kruppel class of zinc finger proteins. The protein is involved in repressing and activating a diverse number of promoters. YY1 may direct histone deacetylases and histone acetyltransferases to a promoter in order to activate or repress the promoter, thus implicating histone modification in the function of YY1. [provided by RefSeq, Jul 2008] (NCBI Entrez Gene Database, 7528)
Link: http://www.ncbi.nlm.nih.gov/gene/7528
